Organism: Homo sapiens
Source: Harmonizome dataset Allen Brain Atlas Adult Human Brain Tissue Gene Expression Profiles
Set type: tissue
Association: gene-tissue associations by differential expression of gene across tissues
Measurement: gene expression by microarray

High expression (192):
KRT5, EGFL7, GPR20, ALPL, PRTN3, GJD4, ASGR2, OSTN, AHSG, SLC33A2, ANTKMT, MON1A, NPBWR2, H4C11, MFGE8, TMEM160, TNNT2, UBL4A, SLC29A1, OTOGL, CCDC124, MCOLN1, ANGPTL8, BAD, GMPPB,
CHIT1, GDPGP1, TPI1, WNT7A, C12orf43, IMP4, CRELD1, CACNG7, CRYBB1, RSPH3, BCKDK, VPS25, FHL3, PCARE, ACOT8, DDX41, ATP6V0C, CCM2, NAA10, NDUFA13, AP1M2, TPGS1, ERCC1, RITA1, RTN2,
TCERG1L, TESPA1, DMRT3, OCEL1, PRAP1, GPN2, NDUFV1, H4C12, FBXL18, GALNT1, KCNA2, LAGE3, NRSN2, TNNT3, EPN1, PHKG2, ARHGDIG, SPATS2, LOC646548, FKBP8, ATP5MJ, MEDAG, RNF208, GTPBP6, NUDT14,
PRKAR1B, EIF3K, TFRC, MED31, ETV4, SARS2, ESS2, ASPM, GGA3, CBLN2, SATB2-AS1, GID4, C19orf73, SLC67A1, TMEM169, PPP5C, SLC39A3, NBAS, MYOM2, RIPOR1, THOP1, RPUSD1, SKIC2, NUDT22, RBBP8NL,
ITPA, NANOS3, MAD1L1, PNMA8B, PRSS16, EEF1A2, LYNX1, COASY, CENPBD2P, NME2P1, BSG, ZNF628, EXOSC4, FIBP, CLPB, SPDEF, MRPL28, MUCL1, ZNF513, P2RX6P, P2RX5, NAT14, KRT14, SDK1, IQGAP3,
TRMT10C, ASPDH, MAPK13, BRI3BP, FDX2, APEH, ABCC12, RNF123, VAC14, CCDC9, CNTNAP1, DMAC2, KHDC1, FMNL1, SYT13, CACNG8, ANKRD9, BMP8B, PICK1, ADAP1, LRP3, KREMEN2, MAP2K2, MPND, DUSP3,
DBNDD1, PSMD7, BICDL2, CERS6, NOS2, RAB3A, SLCO2A1, FIZ1, CRYBB2P1, MRPL14, COG8, SPATA31C1, ARFIP2, PPFIA3, JAZF1, GPR26, TBC1D7, MGLL, TRAPPC9, ACACA, ANAPC15, ZNF358, PPP1R26, HSPBP1, FLAD1,
BAIAP2L2, BEAN1, LRRC14, FBXL15, FREM3, LCP2, SNX11, SLC35C1, RMND5B, SCYL1, NLE1, GNB1, SYP, COX8A, UQCRFS1, CIDECP1, LOC100130264

Low expression (358):
MCMBP, MATN2, RBL2, ODR4, HNRNPK, NEDD1, CDKN2AIP, SLC43A3, ACAP2, RSU1, SMARCAD1, SENP7, ASAH1, ZNF644, METTL14, UBA6, ZNF438, GABPA, SRSF5, STAG2, PPP4R1, LOC649330, SEC24B, FNDC3A, PCNX4,
RWDD3, TAS2R45, MTM1, TASOR2, TASOR, TCF19, RBM39, LMAN1, ZNF649, TRA2A, BMS1P1, CATSPERT, LOC646999, UBXN4, NSUN2, EIF3M, TPT1, PBLD, PLPP6, ZNF100, CCNK, ARID4B, NSL1, NBEAL1, TMED7,
GATA1, CATSPER3, SOCS6, WDR5B, LOC728100, THUMPD1, LGR4, MCL1, ZCCHC7, ZBTB49, CCDC15, CETN3, SNORD14E, ARL13B, ROCK1, CLEC1A, HDAC2, VPS54, CHI3L2, PDCD4, PDZK1, WDR44, PHIP, ATAD2B, PI4K2B,
NEK9, PCMTD2, ZNF577, TRAM1, REV3L, C12orf60, C1QTNF3, UTP15, STXBP3, DERL1, ZNF761, KCTD18, WFDC21P, ASF1A, SLF2, SMC5, NPM1, ZXDC, NOL8, CCDC66, SRSF3, VAX2, DNAJB11, TOP1P2, CCL19,
ZXDA, TMCO1, NPAT, AFDN, BCLAF3, DDX5, HAND2, MAB21L2, NBR1, PRIMPOL, SGCE, HLTF, PBRM1, BAZ2B, NBPF1, ANKRD36BP1, TFAMP1, KRTAP9-8, FOXN2, ZC3H13, MAP7, TPT1-AS1, GJB7, ZSCAN30, GABPB1,
CARF, HIBCH, CLK1, PHC3, HLA-DPB2, GRTP1, DPY19L3, NACAD, ELF1, PGGT1B, EML4, TMA16, GREB1L, CEP120, ADGRF1, SON, HFM1, ITGAV, ACP5, ALKBH5, ACBD3, PCMTD1, EEF1A1P12, FBXL21P, FAM221A,
ZNF766, SUGT1P1, ZNF300, SSR1, HCRTR2, MTMR11, ERI2, SNRPD3, CHD1, LPXN, ZCWPW1, HBP1, XPO4, PAXBP1, ZNF708, CFLAR, BCCIP, TMEM87A, LOC100131564, CXorf38, UVSSA, NUDT12, ADIPOR1, C2orf68, LOC644450,
QSER1, ASB10, MLH3, CD93, SYCE2, KMT2C, ZNF160, PCGF2, CPNE3, PPP6R3, KCTD3, EPCIP-AS1, ZNF295-AS1, STYX, CCDC17, HBEGF, ZNF107, SNRPF, NAA25, USP3, TAF2, STAMBP, NOX5, S100A3, SMIM10,
ELP4, DCLRE1B, SCYL3, HEY2, PHF5A, ZNF599, CATSPERE, DHX40, RAP1B, RBPJ, BMPR1A, U2SURP, LOC644135, ZNF24, LOC100130357, ZNF735, LOC284926, FKBP14, ACADSB, EIF2AK3, PRMT3, ERI1, TCF12, ZNF92, CAPS,
CFAP53, CD69, CARINH, MICU2, ARFIP1, IL15, RBM4B, THOC2, SCAF11, VAMP8, SFR1, BAZ1A, CARD8, MARVELD1, HIBADH, INTS6, NEK1, CP, RUFY3, MAP4K5, COX20, ARB2A, ACP7, UFL1, BET1,
ECHDC2, P4HA1, CCL14, ZNF227, H2AZ2, ZNF83, CBFB, ZMYM1, POTEI, HNRNPF, ZNF22, NIPAL1, THAP5, HNRNPA1L2, FAIM, MTHFD2L, RWDD4, NCR2, LYAR, PTPN12, C15orf62, SRP54, TARS3, LMNB2, MSTN,
HAUS3, C5orf15, GNRH1, ALMS1, NOC3L, UEVLD, CENPQ, FRA10AC1, S100PBP, DSEL, LRCH3, SLC25A21-AS1, TRIM61, MON2, BCL2L10, LRCH2, SAXO6, ZNF285, TMEM41B, MDM4, C9orf85, ZBTB2, MTFR1, EME2, OSBPL11,
TMEM38B, TIGD7, ZNF730, SLC5A12, ASPRV1, ZNF518A, TRIM24, ZNF678, ZNF224, HOMEZ, TMEM168, HSPA6, RPL24, ARRDC3, SPPL2C, SOCS4, CD55, CPB1, WDR11, EFNA1, LOC100506282, RNF217, SMC4, NPHP3, SNAP23,
ABCE1, APPL2, MIR4453HG, WRN, ALG8, ITPRID2, PPP1R8, IRF2BP2, RNF146, HLA-H, LINC01002, TFF2, AIMP1, RNF20, LOC442517, PXDC1, CLEC9A, CCNT2, CAPN8, HOXD3, GOLGA4, WDR89, TFG, ARHGAP27, FBXO15,
LRP6, HAUS1, TMEM209, RBM25, B3GNT5, ZNF662, NHSL1, BTG2

Gene set: middle frontal gyrus, right, inferior bank of gyrus
